Organism: Mus musculus
Source: CellMarker 2.0
Tissue: Heart
Condition: normal

Marker genes (1):
- Eomes (eomesodermin): experiment (PMID 32686664)

Cell type: Unipolar brush cell, Heart
Cell Ontology: CL:0002204
Papers: An OTX2-PAX3 signaling axis regulates Group 3 medulloblastoma cell fate. Nature communications 2020 (PMID 32686664)
